Cell type: Glomus cell, Carotid artery
Species: Mus musculus
Database: CellMarker 2.0
Cell Ontology: CL:0002292
Papers: Single cell transcriptome analysis of mouse carotid body glomus cells. The Journal of physiology 2016 (PMID 26940531)
Tissue: Carotid artery
Condition: normal

Marker genes (17):
- Pkib (protein kinase inhibitor beta, cAMP dependent, testis specific): single-cell sequencing (PMID 26940531)
- Slc39a6 (solute carrier family 39 (metal ion transporter), member 6): single-cell sequencing (PMID 26940531)
- Ddc (dopa decarboxylase): single-cell sequencing (PMID 26940531)
- Or51e2 (olfactory receptor family 51 subfamily E member 2): single-cell sequencing (PMID 26940531)
- Dgkk (diacylglycerol kinase kappa): single-cell sequencing (PMID 26940531)
- Cyb561 (cytochrome b-561): single-cell sequencing (PMID 26940531)
- Rgs4 (regulator of G-protein signaling 4): single-cell sequencing (PMID 26940531)
- Eml5 (echinoderm microtubule associated protein like 5): single-cell sequencing (PMID 26940531)
- Gnas (GNAS complex locus): single-cell sequencing (PMID 26940531)
- Epas1 (endothelial PAS domain protein 1): single-cell sequencing (PMID 26940531)
- Kcnk3 (potassium channel, subfamily K, member 3): experiment (PMID 26940531)
- Itm2b (integral membrane protein 2B): single-cell sequencing (PMID 26940531)
- Th (tyrosine hydroxylase): experiment (PMID 26940531); single-cell sequencing (PMID 26940531)
- Uchl1 (ubiquitin carboxy-terminal hydrolase L1): experiment (PMID 26940531)
- Coxfa4l2 (cytochrome c oxidase associated subunit FA4L2): single-cell sequencing (PMID 26940531)
- Snap25 (synaptosomal-associated protein 25): single-cell sequencing (PMID 26940531)
- Nnat (neuronatin): single-cell sequencing (PMID 26940531)
